# MP_SMALL_METANEPHROS

Organism: Mus musculus
Source: MSigDB 2026.2.Mm, Mammalian Phenotype Ontology

reduced size of the primordium of the permanent kidney, which develops later than and caudal to the mesonephros, from the mesonephric duct and nephrogenic cord

Members (5):
- Bcl2 (B cell leukemia/lymphoma 2)
- Dspp (dentin sialophosphoprotein)
- Dlg1 (discs large MAGUK scaffold protein 1)
- Wnt4 (WNT family member 4)
- Lgr4 (leucine-rich repeat-containing G protein-coupled receptor 4)

Exact source: MP:0011365
